# Tietz syndrome

Organism: Danio rerio
Source: Alliance of Genome Resources disease annotations
Evidence codes: IEA electronic annotation

A syndrome that is characterized by congenital profound bilateral sensorineural hearing loss and generalized albino-like hypopigmentation of skin, eyes and hair that has material basis in mutation in the MITF gene on chromosome 3p13.

Associated genes (2):
- mitfa (melanocyte inducing transcription factor a): implicated via orthology, IEA based on MITF (Hsa), Mitf (Mmu)
- mitfb (melanocyte inducing transcription factor b): implicated via orthology, IEA based on MITF (Hsa), Mitf (Mmu)

Identifier: DOID:0090002
Synonyms: albinism and complete nerve deafness; albinism-deafness of Tietz; hypopigmentation-deafness of Tietz; TADS; Tietz albinism-deafness syndrome
Parent terms: is a oculocutaneous albinism; is a autosomal dominant disease; is a syndrome; is a Deafness
